Organism: Bos taurus
Source: Gene Ontology annotations
Aspect: molecular function
Evidence codes: IEA electronic annotation

Genes annotated directly (2):
- BLM (BLM RecQ like helicase): enables, IEA
- WRN (WRN RecQ like helicase): enables, IEA

GO term: forked DNA-dependent helicase activity
Unwinding a DNA helix containing forked DNA, driven by ATP hydrolysis.
Identifier: GO:0061749
Parent terms: is a DNA helicase activity
